BCL2L1 (Homo sapiens): relations recorded in curated interaction databases

BCL2L1 interacts with ABL1 (IntAct/BioGRID) [PMID 16631755]; ABLIM1 (BioGRID) [PMID 27684187]; ACTB (IntAct/BioGRID) [PMID 21900206]; ACTR2 (BioGRID) [PMID 27684187]; AKT1 (BioGRID) [PMID 16282323]; ANO6 (BioGRID) [PMID 33961781]; ANTXR1 (HPRD) [PMID 11574549]; AP2M1 (BioGRID) [PMID 27684187]; APAF1 (BioGRID/HPRD) [PMID 9488720, 9539746]; ATG5 (BioGRID) [PMID 16998475]; ATXN3 (BioGRID) [PMID 23562578]; AURKA (BioGRID) [PMID 22617334]; AVEN (BioGRID/HPRD) [PMID 10949025]; BAD (BIND/IntAct/BioGRID) [PMID 7834748, 8929531, 9305851, 9388232, 9389483, 9824152 and 38 more]; BAG1 (HPRD) [PMID 10467399]; BAK1 (BIND/IntAct/DIP/BioGRID) [PMID 9027312, 9362454, 10085290, 11175750, 11283018, 12137781 and 19 more]; BAX (BIND/IntAct/DIP/BioGRID/HPRD) [PMID 9027312, 9111042, 9372935, 9388232, 9824152, 11060313 and 30 more]; BBC3 (BIND/IntAct/DIP/BioGRID/HPRD) [PMID 15574335, 15694340, 15721256, 16151013, 16697956, 17177603 and 5 more]; BCAP31 (IntAct/BioGRID/HPRD) [PMID 9334338, 12594175]; BCL2 (IntAct/DIP/BioGRID/HPRD) [PMID 7937747, 11583631, 12137781, 14980220, 18835031, 26186194 and 2 more]; BCL2L10 (BioGRID/HPRD) [PMID 9878060, 11278245]; BCL2L11 (BIND/IntAct/BioGRID/HPRD) [PMID 9430630, 9731710, 11859372, 14596824, 15694340, 15721256 and 16 more]; BCL2L12 (BIND/IntAct/BioGRID/HPRD) [PMID 11283018, 29749471]; BCL2L14 (BioGRID/HPRD) [PMID 11054413]; BCLAF1 (HPRD) [PMID 10330179].
BCL2L1 interacts with BECN1 (IntAct/BioGRID) [PMID 9765397, 17446862, 18628207, 18641390, 19049976, 19180116 and 9 more]; BFAR (BioGRID) [PMID 10716992]; BID (BIND/IntAct/DIP/BioGRID/HPRD) [PMID 14963330, 15353804, 15574335, 15694340, 15721256, 16697956 and 6 more]; BIK (BIND/IntAct/DIP/BioGRID/HPRD) [PMID 9027312, 11342619, 12853473, 15694340, 15721256, 16189514 and 5 more]; BLID (BioGRID) [PMID 20400521]; BLK (BioGRID) [PMID 9525867]; BMF (BIND/IntAct/BioGRID/HPRD) [PMID 15694340, 15721256, 16260615, 16697956, 25416956, 26871637 and 1 more]; BNIP1 (BioGRID/HPRD) [PMID 10217402]; BNIP3 (BioGRID/HPRD) [PMID 10625696]; BNIP3L (BioGRID/HPRD) [PMID 9973195, 10467396]; BNIP5 (IntAct/BioGRID) [PMID 32296183]; BNIPL (BioGRID) [PMID 12901880]; C10orf67 (IntAct/BioGRID) [PMID 32296183]; CAD (BioGRID) [PMID 27684187]; CALM1 (BioGRID) [PMID 27684187]; CALM2 (BioGRID) [PMID 27684187]; CALM3 (BioGRID) [PMID 27684187]; CAPN1 (HPRD) [PMID 12000759]; CAPZB (BioGRID) [PMID 27684187]; CASP1 (BioGRID/HPRD) [PMID 9027312, 9435230]; CASP8 (IntAct/DIP/HPRD) [PMID 9027312, 11733517]; CASP8AP2 (BioGRID) [PMID 9027312]; CASP9 (IntAct/BioGRID/HPRD) [PMID 9539746, 25241761]; CCT7 (BioGRID) [PMID 27684187]; CD40LG (BIND) [PMID 9372935, 16151013].
BCL2L1 interacts with CDC25B (BIND) [PMID 15721256]; CDK1 (BioGRID) [PMID 17369848, 22617334]; CDKN2A (BioGRID) [PMID 19049976]; CFLAR (BIND/BioGRID) [PMID 9326610, 10197438]; CHEK1 (BioGRID) [PMID 22617334]; CLU (IntAct/BioGRID) [PMID 21527247, 21567405]; CREB3 (IntAct/BioGRID) [PMID 21516116, 31515488]; CRYAA (BIND/BioGRID/HPRD) [PMID 14752512]; CRYAB (BIND/BioGRID/HPRD) [PMID 14752512]; CTNNB1 (BioGRID) [PMID 27684187]; CYCS (IntAct/BioGRID) [PMID 9192670, 25241761]; DDX39A (BioGRID) [PMID 32393512]; DNM1L (IntAct/DIP) [PMID 18250306, 23792689]; DOCK7 (IntAct/BioGRID) [PMID 21900206]; DYNLL1 (BioGRID) [PMID 10198631, 33961781]; DYNLL2 (BioGRID) [PMID 33961781]; DYNLRB1 (IntAct) [PMID 10198631]; EDRF1 (IntAct/BioGRID) [PMID 21900206]; EEF1A1 (BioGRID) [PMID 27684187]; ELOVL4 (IntAct/BioGRID) [PMID 32296183]; ERGIC3 (IntAct/BioGRID) [PMID 32296183]; ERN1 (IntAct) [PMID 16645094]; FABP5 (BioGRID) [PMID 27684187]; FAIM2 (BioGRID) [PMID 26582200]; FBP1 (IntAct/BioGRID) [PMID 21900206].
BCL2L1 interacts with FKBP8 (IntAct/BioGRID/HPRD) [PMID 12510191, 15733859]; FLOT1 (BioGRID) [PMID 27684187]; FUNDC2 (BioGRID) [PMID 33961781]; G0S2 (IntAct/BioGRID) [PMID 32296183]; GALNT10 (BioGRID) [PMID 33961781]; GAPDH (BioGRID) [PMID 27684187]; GIMAP5 (BioGRID) [PMID 16509771]; GLOD4 (IntAct/BioGRID) [PMID 21900206]; GNAI1 (BioGRID) [PMID 27684187]; GNAS (BioGRID) [PMID 27684187]; GNLY (IntAct/BioGRID) [PMID 32296183]; GOLM1 (IntAct/BioGRID) [PMID 32296183]; GORAB (IntAct/BioGRID) [PMID 32296183]; GSK3A (BioGRID) [PMID 22617334]; GSK3B (BioGRID) [PMID 22617334]; GSTP1 (BioGRID) [PMID 27684187]; H1-4 (BioGRID) [PMID 27684187]; HDAC4 (BioGRID) [PMID 27684187]; HGS (BioGRID) [PMID 27684187]; HNF4A (BIND) [PMID 14988562]; HNRNPA1 (BioGRID) [PMID 25324306]; HNRNPU (BioGRID) [PMID 27684187]; HRK (BIND/IntAct/BioGRID/HPRD) [PMID 9130713, 10075695, 14596824, 15031724, 15694340, 15721256 and 1 more]; HSPB1 (BioGRID) [PMID 27684187]; HSPD1 (BioGRID) [PMID 27684187].
BCL2L1 interacts with IGF2BP3 (BioGRID) [PMID 27684187]; IKZF3 (BioGRID/HPRD) [PMID 11714801]; IRS1 (BioGRID) [PMID 10679027]; ITPR1 (BIND) [PMID 16179951]; ITPR2 (BIND) [PMID 16179951]; ITPR3 (BIND) [PMID 16179951]; JUP (BioGRID) [PMID 27684187]; KLHL20 (BioGRID) [PMID 33961781]; KRAS (BioGRID) [PMID 27684187]; LARP1 (IntAct/BioGRID) [PMID 21900206]; MAPK14 (BioGRID) [PMID 22617334]; MAPK8 (IntAct/BioGRID/HPRD) [PMID 15733859, 22617334, 25241761]; MAPK9 (BioGRID) [PMID 22617334]; MAPKAPK2 (BioGRID) [PMID 22617334]; MCL1 (IntAct/DIP/BioGRID) [PMID 7937747, 10837489, 26344567]; METTL23 (IntAct/BioGRID) [PMID 21900206]; MFN1 (IntAct) [PMID 19168699]; MICAL1 (IntAct) [PMID 17941720]; MIEF1 (BioGRID) [PMID 30894073]; MOAP1 (BIND/BioGRID/HPRD) [PMID 11060313]; MTCH2 (BioGRID) [PMID 33961781]; MTIF3 (IntAct/BioGRID) [PMID 32296183]; MTNR1B (IntAct/BioGRID) [PMID 26514267]; MTOR (IntAct/DIP/BioGRID) [PMID 20080789, 26593251]; MYH10 (BioGRID) [PMID 27684187].
BCL2L1 interacts with MYO1C (BioGRID) [PMID 27684187]; MYO5B (BioGRID) [PMID 27684187]; NLRP1 (IntAct/DIP/HPRD) [PMID 17418785, 19223583]; PALS1 (IntAct) [PMID 16048439]; PARK7 (BioGRID) [PMID 21852238]; PCBP1 (BioGRID) [PMID 27684187]; PDE2A (BioGRID) [PMID 33087821]; PDIA4 (IntAct/BioGRID) [PMID 21900206]; PDPK1 (IntAct) [PMID 26593251]; PDS5A (IntAct/BioGRID) [PMID 26186194, 28514442, 33961781]; PGAM5 (BioGRID) [PMID 17046835]; PHGDH (BioGRID) [PMID 27684187]; PINK1 (BioGRID) [PMID 24999239, 32088314]; PLD3 (IntAct/BioGRID) [PMID 21900206]; PLK1 (BioGRID) [PMID 22617334]; PLK3 (BioGRID) [PMID 22617334]; PLPPR2 (BioGRID) [PMID 33961781]; PMAIP1 (IntAct/BioGRID/HPRD) [PMID 10807576, 15694340, 15721256, 21454712]; PPHLN1 (IntAct/BioGRID) [PMID 21900206]; PPP1CA (IntAct/BioGRID/HPRD) [PMID 12115603, 17274640]; PPP1CC (IntAct/BioGRID) [PMID 17274640]; PRKDC (BioGRID) [PMID 27684187]; PRKN (BioGRID) [PMID 24999239, 28038320, 32088314]; PSEN1 (IntAct/BioGRID/HPRD) [PMID 10446169]; PSEN2 (IntAct/BioGRID/HPRD) [PMID 10446169].
BCL2L1 interacts with PSMD11 (BioGRID) [PMID 27684187]; PTN (IntAct/BioGRID) [PMID 21900206]; PYCARD (IntAct) [PMID 17418785]; RAB1A (BioGRID) [PMID 27684187]; RAD9A (BioGRID) [PMID 10620799, 16189514]; RAF1 (IntAct/BioGRID) [PMID 8929532, 25241761]; RANBP2 (BioGRID) [PMID 27684187]; RBM5 (IntAct/BioGRID) [PMID 21900206]; REEP4 (IntAct/BioGRID) [PMID 32296183]; RHBDD2 (IntAct/BioGRID) [PMID 32296183]; RIC3 (IntAct/BioGRID) [PMID 32296183]; RNF152 (BioGRID) [PMID 34098062]; RNF183 (BioGRID) [PMID 29507230]; RNF4 (IntAct/BioGRID) [PMID 29180619, 32296183]; RPL12 (BioGRID) [PMID 27684187]; RPL8 (BioGRID) [PMID 27684187]; RPS15A (BioGRID) [PMID 27684187]; RPS26 (BioGRID) [PMID 27684187]; RPS3 (BioGRID) [PMID 27684187]; RTL10 (IntAct) [PMID 23055042]; RTN1 (BIND/BioGRID/HPRD) [PMID 11126360]; RTN4 (BIND/BioGRID/HPRD) [PMID 11126360]; RYR3 (BioGRID) [PMID 25872771]; SIVA1 (IntAct/BioGRID/HPRD) [PMID 12011449, 14739602]; SNCA (IntAct/HPRD) [PMID 11742726, 32814053].
BCL2L1 interacts with SPNS1 (IntAct/BioGRID/HPRD) [PMID 12815463]; SPTAN1 (BioGRID) [PMID 27684187]; SPTBN1 (BioGRID) [PMID 27684187]; SVIL (BioGRID) [PMID 27684187]; TLE1 (IntAct/BioGRID) [PMID 21900206]; TMBIM6 (HPRD) [PMID 9660918]; TMEM101 (BioGRID) [PMID 33961781]; TMEM259 (BioGRID) [PMID 33961781]; TMEM50B (IntAct/BioGRID) [PMID 32296183]; TMOD3 (BioGRID) [PMID 27684187]; TNIP2 (BioGRID) [PMID 27609421]; TP53 (BIND/IntAct/DIP/BioGRID/HPRD) [PMID 12667443, 14963330, 16151013, 20837658, 21900206, 24474649 and 5 more]; TP53BP2 (IntAct/DIP/BioGRID) [PMID 18719108, 21900206]; TPT1 (BIND/BioGRID) [PMID 15870695]; TRIM25 (IntAct) [PMID 23853584]; TRIM32 (BioGRID) [PMID 33691199]; TUBA4A (BioGRID) [PMID 27684187]; TUBB (BioGRID) [PMID 27684187]; UBB (BioGRID) [PMID 33961781]; UBE2I (BioGRID) [PMID 32296183]; UBE2O (BioGRID) [PMID 36087344]; UBR1 (IntAct/BioGRID) [PMID 21900206]; UHRF2 (IntAct/BioGRID) [PMID 21952639]; USP14 (BioGRID) [PMID 25429837, 26710889]; USP18 (BioGRID) [PMID 28709980, 33051403].
BCL2L1 interacts with VAC14 (BioGRID) [PMID 26871637]; VDAC1 (IntAct/DIP/BioGRID/HPRD) [PMID 10365962, 10737788, 12767928, 15637055, 20080789]; VDAC2 (BioGRID) [PMID 27684187]; VRK2 (IntAct) [PMID 23449449]; WSB2 (BioGRID) [PMID 33961781]; WWP1 (BioGRID) [PMID 27684187]; YWHAH (BioGRID) [PMID 27684187]; YWHAQ (BioGRID) [PMID 27684187]; ZAR1L (BioGRID) [PMID 33961781]; ZFYVE1 (IntAct/BioGRID) [PMID 21900206]; ZHX1 (IntAct/BioGRID) [PMID 21900206]; ZNF219 (IntAct/BioGRID) [PMID 21900206]; ZRANB1 (BioGRID) [PMID 35944360].
BCL2L1 is in a complex with BAD (IntAct) [PMID 14634621, 14681455]; BAK1 (IntAct) [PMID 9020082, 14681455, 15901672, 22515821]; BBC3 (IntAct) [PMID 14634621, 14681455, 25618543]; BCL2L11 (IntAct) [PMID 14634621, 14681455, 25618543]; BID (IntAct) [PMID 14634621, 14681455]; CASP8 (CORUM) [PMID 9326610]; CFLAR (CORUM) [PMID 9326610]; TP53 (CORUM) [PMID 12667443].